IGSF21 (Homo sapiens): relations recorded in curated interaction databases

IGSF21 interacts with ALDH2 (IntAct/BioGRID) [PMID 16169070]; ANXA3 (IntAct/BioGRID) [PMID 16169070]; ATF3 (IntAct/BioGRID) [PMID 16169070]; BCR (IntAct/BioGRID) [PMID 16169070]; BTBD2 (IntAct/BioGRID) [PMID 16169070]; CACNG8 (BioGRID) [PMID 33961781]; CRCT1 (IntAct/BioGRID) [PMID 16169070]; DGKD (IntAct/BioGRID) [PMID 16169070]; EPB41L3 (IntAct) [PMID 16169070]; ERH (IntAct/BioGRID) [PMID 16169070]; ETHE1 (IntAct/BioGRID) [PMID 16169070]; GADD45A (IntAct/BioGRID) [PMID 21900206]; GIPC2 (IntAct/BioGRID) [PMID 16169070]; GSK3B (IntAct/BioGRID) [PMID 21900206]; GSTM4 (IntAct/BioGRID) [PMID 16169070]; GZMK (BioGRID) [PMID 33961781]; HOXD13 (BioGRID) [PMID 33961781]; HSPB1 (IntAct/BioGRID) [PMID 16169070]; KRAS (IntAct/BioGRID) [PMID 21900206]; MAD2L1BP (IntAct/BioGRID) [PMID 16169070]; MIER3 (BioGRID) [PMID 33961781]; NACA (IntAct/BioGRID) [PMID 16169070]; NREP (IntAct/BioGRID) [PMID 16169070]; PAEP (IntAct/BioGRID) [PMID 16169070]; PAFAH1B3 (IntAct/BioGRID) [PMID 16169070].
IGSF21 interacts with PCDHA4 (IntAct/BioGRID) [PMID 16169070]; PRMT1 (IntAct/BioGRID) [PMID 16169070]; PSMD11 (IntAct/BioGRID) [PMID 16169070]; RBPMS2 (BioGRID) [PMID 33961781]; RPP14 (IntAct/BioGRID) [PMID 16169070]; S100A8 (IntAct/BioGRID) [PMID 16169070]; SEPHS1 (IntAct/BioGRID) [PMID 16169070]; SERPINB9 (IntAct/BioGRID) [PMID 16169070]; SULT1E1 (IntAct/BioGRID) [PMID 16169070]; TMSB4X (IntAct) [PMID 16169070]; TRBV2 (BioGRID) [PMID 16169070]; TUBB1 (BioGRID) [PMID 33961781]; UBE2V2 (IntAct/BioGRID) [PMID 16169070]; ZNG1C (BioGRID) [PMID 33961781].